GO term: D-arabinono-1,4-lactone oxidase activity
Species: Schizosaccharomyces pombe
Database: Gene Ontology annotations
Description: Catalysis of the reaction: D-arabinono-1,4-lactone + O2 = dehydro-D-arabinono-1,4-lactone + H2O2 + H+.
Identifier: GO:0003885
Parent terms: is a oxidoreductase activity, acting on the CH-OH group of donors, oxygen as acceptor
Aspect: molecular function
Evidence codes: IGC genomic context

Shown not to apply (1):
- alo1 (D-arabinono-1,4-lactone oxidase): enables, IGC
